Organism: Mus musculus
Source: Mouse Genome Informatics, Mammalian Phenotype annotations of single-gene genotypes

Genes whose perturbation gives this phenotype (27):
- Cdk5rap3 (CDK5 regulatory subunit associated protein 3): Cdk5rap3<tm1b(EUCOMM)Hmgu>/Cdk5rap3<+>
- Lrig3 (leucine-rich repeats and immunoglobulin-like domains 3): Lrig3<tm1.1Hhed>/Lrig3<tm1.1Hhed> PMID:27009049
- Nek1 (NIMA (never in mitosis gene a)-related expressed kinase 1): Nek1<em1(IMPC)Bay>/Nek1<em1(IMPC)Bay>
- Mdc1 (mediator of DNA damage checkpoint 1): Mdc1<em1(IMPC)Bay>/Mdc1<em1(IMPC)Bay>
- Dnase1l2 (deoxyribonuclease 1-like 2): Dnase1l2<tm1.1(KOMP)Wtsi>/Dnase1l2<tm1.1(KOMP)Wtsi>
- Xrcc5 (X-ray repair complementing 5): Xrcc5<em1(IMPC)Ccpcz>/Xrcc5<em1(IMPC)Ccpcz>
- Cela2a (chymotrypsin-like elastase family, member 2A): Cela2a<tm1Bdr>/Cela2a<tm1Bdr> PMID:28386233
- Myh6 (myosin, heavy polypeptide 6, cardiac muscle, alpha): Myh6<tm1.1Jpsc>/Myh6<tm2Jse> PMID:24829265
- 3425401B19Rik (RIKEN cDNA 3425401B19 gene): 3425401B19Rik<em1Liyu>/3425401B19Rik<em1Liyu> PMID:38950288
- Nkx2-5 (NK2 homeobox 5): Nkx2-5<tm2.1Mwc>/Nkx2-5<+> PMID:28352650
- Mgat1 (mannoside acetylglucosaminyltransferase 1): Mgat1<tm1b(EUCOMM)Hmgu>/Mgat1<+>
- Klk1 (kallikrein 1): Klk1<tm1Pmtn>/Klk1<tm1Pmtn> PMID:11226291
- Rbm20 (RNA binding motif protein 20): Rbm20<tm1Hgra>/Rbm20<tm1Hgra> PMID:24599837
- Kcng2 (potassium voltage-gated channel, subfamily G, member 2): Kcng2<em1(IMPC)Bay>/Kcng2<em1(IMPC)Bay>
- Asxl3 (ASXL transcriptional regulator 3): Asxl3<tm1.1(ASXL3*P723R)Clia>/Asxl3<tm2.1(ASXL3*P1817A)Clia> PMID:32696347
- Tph1 (tryptophan hydroxylase 1): Tph1<tm1Mlt>/Tph1<tm1Mlt> PMID:14597720
- Mybpc3 (myosin binding protein C, cardiac): Mybpc3<tm1Jse>/Mybpc3<tm1Jse> PMID:15059932
- Fam120b (family with sequence similarity 120, member B): Fam120b<em1Qqlg>/Fam120b<em1Qqlg> PMID:34339838
- Cldn12 (claudin 12): Cldn12<tm1.1(KOMP)Vlcg>/Cldn12<tm1.1(KOMP)Vlcg> PMID:31511021
- Ptpn11 (protein tyrosine phosphatase, non-receptor type 11): Ptpn11<tm1.1Ics>/Ptpn11<+> PMID:25288766
- Dmd (dystrophin, muscular dystrophy): Dmd<mdx>/Dmd<mdx> PMID:26566673
- Gipc1 (GIPC PDZ domain containing family, member 1): Gipc1<Gt(OST93079)Lex>/Gipc1<Gt(OST93079)Lex> PMID:16740480
- Zdhhc16 (zinc finger, DHHC domain containing 16): Zdhhc16<tm1Goff>/Zdhhc16<tm1Goff> PMID:26644582
- Ppp1r13l (protein phosphatase 1, regulatory subunit 13 like): Ppp1r13l<tm1.1Xlu>/Ppp1r13l<tm1.1Xlu> PMID:25691752
- Alpk3 (alpha-kinase 3): Alpk3<Gt(OST149512)Lex>/Alpk3<Gt(OST149512)Lex> PMID:21441111
- Synm (synemin, intermediate filament protein): Synm<tm1.1(KOMP)Vlcg>/Synm<tm1.1(KOMP)Vlcg> PMID:29247678
- Des (desmin): Des<tm1.1Ccrs>/Des<tm1.1Ccrs> PMID:25394388

Phenotype: decreased cardiac stroke volume
reduction in the volume of blood pushed into the aorta with each beat of the heart
Identifier: MP:0011952
Parent terms: is a abnormal cardiac stroke volume
